Organism: Homo sapiens
Source: Enrichr library Virus-Host PPI P-HIPSTer 2020
Set type: human proteins that interact, or are predicted to interact, with a virus or viral protein
Resource: http://phipster.org/

Genes (11):
APP, CDK2, CUL1, CUL3, GRB2, H4C1, NPM1, STAT3, TP53, UBC, YWHAZ

Set: Human rhinovirus A43 3D
